Exc L2-3 RORB PTPN3, allen brain
Homo sapiens, Human Reference Atlas ASCT+B tables

Located in: Primary motor cortex
Organ: allen brain
References: Bakken, Trygve E et al. 2021. “Comparative Cellular Analysis of Motor Cortex in Human, Marmoset and Mouse.” Nature 598 (7879): 111–19. https://doi.org/10.1038/s41586-021-03465-8.; https://doi.org/10.1038/s41586-021-03465-8

Gene markers (4):
- RORB (RAR related orphan receptor B)
- LOC105378334
- COL5A2 (collagen type V alpha 2 chain)
- LOC105370610
